GO term: phosphate ion transport
Species: Canis lupus familiaris
Database: Gene Ontology annotations
Description: The directed movement of phosphate ions into, out of or within a cell, or between cells, by means of some agent such as a transporter or pore.
Identifier: GO:0006817
Parent terms: is a inorganic anion transport
Child terms with annotated genes: phosphate ion transmembrane transport (13); sodium-dependent phosphate transport (5)
Aspect: biological process
Evidence codes: IEA electronic annotation

Genes annotated directly: involved in, IEA (6):
- SLC20A1 (solute carrier family 20 member 1)
- SLC20A2 (solute carrier family 20 member 2)
- SLC34A1 (solute carrier family 34 member 1)
- SLC34A2 (solute carrier family 34 member 2)
- SLC34A3 (solute carrier family 34 member 3)
- XPR1 (xenotropic and polytropic retrovirus receptor 1)

Further genes annotated to more specific terms (11):
A0A8I3MSY7, A0A8I3NF18, ANKH, SLC17A1, SLC17A4, SLC25A10, SLC25A3, SLC37A1, SLC37A2, SLC37A4, VDR
